# negative regulation of leukocyte apoptotic process (GO:2000107)

Organism: Mus musculus
Source: miEAA, GO Annotations indirect mature

microRNAs (3):
mmu-miR-202-3p, mmu-miR-5133, mmu-miR-5130
